Macrophage, Liver
Homo sapiens, CellMarker 2.0

Cell Ontology: CL:0000235
Papers: Understanding the Heterogeneity of Resident Liver Macrophages. Frontiers in immunology 2019 (PMID 31803196) | Human Antigen R (HuR): A Regulator of Heme Oxygenase‐1 Cytoprotection in Mouse and Human Liver Transplant Injury. Hepatology (Baltimore, Md.) 2019 (PMID 31879990) | Single-cell RNA sequencing reveals the heterogeneity of liver-resident immune cells in human. Cell discovery 2020 (PMID 32351704) | Determinants of Resident Tissue Macrophage Identity and Function. Immunity 2020 (PMID 32553181) | Human Liver Macrophage Subsets Defined by CD32. Frontiers in immunology 2020 (PMID 33101269) | Transcriptomic profiling across the nonalcoholic fatty liver disease spectrum reveals gene signatures for steatohepatitis and fibrosis. Science translational medicine 2020 (PMID 33268509) | Hepatic Regulator of G Protein Signaling 6 (RGS6) drives non-alcoholic fatty liver disease by promoting oxidative stress and ATM-dependent cell death. Redox biology 2021 (PMID 34534913) | Adaptation of Imaging Mass Cytometry to Explore the Single Cell Alloimmune Landscape of Liver Transplant Rejection. Frontiers in immunology 2022 (PMID 35432320)
Tissue: Liver
Condition: normal

Marker genes (23):
- F4/80: review (PMID 31803196)
- SELENOP (selenoprotein P): experiment (PMID 32351704)
- HMOX1 (heme oxygenase 1): experiment (PMID 32351704)
- NUPR1 (nuclear protein 1, transcriptional regulator): experiment (PMID 32351704)
- CD68 (CD68 molecule): experiment (PMID 33101269, 33268509, 34534913, 35432320)
- FABP4 (fatty acid binding protein 4): experiment (PMID 32351704)
- TIMD4 (T cell immunoglobulin and mucin domain containing 4): review (PMID 32553181)
- SLC40A1 (solute carrier family 40 member 1): experiment (PMID 32351704)
- FCGR1A (Fc gamma receptor Ia): reported as CD64; review (PMID 31803196)
- CD163 (CD163 molecule): experiment (PMID 33268509)
- CD80 (CD80 molecule): experiment (PMID 31879990)
- LGMN (legumain): experiment (PMID 32351704)
- FCGR2A (Fc gamma receptor IIa): reported as CD32; experiment (PMID 33101269)
- CD86 (CD86 molecule): experiment (PMID 31879990)
- CD14 (CD14 molecule): experiment (PMID 33268509)
- FABP5 (fatty acid binding protein 5): experiment (PMID 32351704)
- MRC1 (mannose receptor C-type 1): experiment (PMID 32351704)
- CD5L (CD5 molecule like): experiment (PMID 32351704)
- APOC1 (apolipoprotein C1): experiment (PMID 32351704)
- MARCO (macrophage receptor with collagenous structure): experiment (PMID 32351704)
- ITGAM (integrin subunit alpha M): experiment (PMID 33101269)
- FTL (ferritin light chain): experiment (PMID 32351704)
- APOE (apolipoprotein E): experiment (PMID 32351704)
